Organism: Homo sapiens
Source: Enrichr library Rummagene signatures
Set type: gene sets mined from supplementary tables of open-access papers
Resource: https://rummagene.com/

Labelled down (10):
- DRAM1 (DNA damage regulated autophagy modulator 1)
- PAN2 (poly(A) specific ribonuclease subunit PAN2)
- SLC35F6 (solute carrier family 35 member F6)
- KCNJ2 (potassium inwardly rectifying channel subfamily J member 2)
- KCNE4 (potassium voltage-gated channel subfamily E regulatory subunit 4)
- MLLT3 (MLLT3 super elongation complex subunit)
- FMR1 (fragile X messenger ribonucleoprotein 1)
- ACVR1B (activin A receptor type 1B)
- SOX15 (SRY-box transcription factor 15)
- ZMYM1 (zinc finger MYM-type containing 1)

Set: PMC7981793-12863 2021 Article 967.nxml--Down-regulated DEGs
Study: PMC7981793
